Cyclin-dependent kinase-like 2 (CDKL2)
Therapeutic Target Database, literature-reported target

Gene: CDKL2
Synonyms: Serine/threonine-protein kinase KKIAMRE; Protein kinase p56 KKIAMRE
Class: Kinase
EC number: EC 2.7.11.22
Function: centrosome, nucleus, cyclin-dependent protein serine/threonine kinase activity, protein kinase activity, protein phosphorylation, sex differentiation, signal transduction.

Drugs by highest clinical status
Investigative: URMC-099 (inhibitor)
